Organism: Homo sapiens
Source: Harmonizome dataset ENCODE Transcription Factor Targets (part 1 of 4)
Set type: transcription factor
Association: target gene-transcription factor associations by binding of transcription factor near transcription start site of gene
Measurement: transcription factor DNA-binding by ChIP-seq

Genes (10918):
FURIN LINC00526 C3orf52 CEACAM19 BLOC1S6 GOSR2 ERP29 CES1 LOC100507217 MRPL27 FN1 ABRACL CNTFR EPHA6 DBR1 NLGN3 GPR137B ISY1-RAB43 ERMP1 BTN2A3P IQGAP2 MIR638 AP5M1 MRPS18A DAO
GPC6 MIR1245A KLHDC3 PIGN MIR570 C9orf43 CCNJL MRTO4 FNIP1 FAM86HP EIF3H CYTH2 BBIP1 CDK11A CUL3 COX17 CFAP69 CYP4F11 NBEAL2 NATD1 ARSB HMGB1 MIR4453 NCOA2 MIR3616
FBXL20 BICRA AMIGO2 H2BC20P KLHL4 DNAAF5 MPHOSPH9 OSCAR LDB1 NUP133 NUPR2 AAGAB HINFP GMPS MOGAT1 FBXO47 EHD2 OR8G2P PANX2 FUT3 ALG1 CSF1 KATNAL1 DIMT1 EVI5
NDUFB6 NMI GPX1 KIAA0753 DTWD1 CYSTM1 CNOT6L C8orf58 MIR3188 C16orf96 CCZ1 ADD1 ARL13B AOPEP ACOT1 H2AC20 MFAP3L ADAM12 DCAF11 DLEC1 MYH9 PPP1R14B PIGF AQP10 RESF1
INTS2 FBXO45 MTCH2 EXOSC2 COXFA4L3 HSPH1 KIF4A GPR87 ALK KIF26B GUSBP11 AOX1 NARF HOXB3 NSUN4 INO80C LARGE2 ASPHD2 HMOX2 LASP1 EGR2 ANTXR2 CDK14 FSD1L CIITA
IRAK2 RIOX1 PMAIP1 GSAP IRX5 IER3 LMAN2 MIR4757 C14orf180 MARF1 ACTR3 LPAR2 KIZ MGAT5B MAL2 EEF2K DAZAP1 E2F1 NPPC MIR182 AKAP13 ACADS NKRF MSX2 MVB12B
ASTE1 MIR3621 NUF2 DUSP11 ECPAS CTNND1 GRM4 MYO1E BLOC1S5 EPG5 NFYB NIPSNAP2 DYNLRB1 DUSP13B CSF1R NAXE LOC100506023 DRAP1 EIF1 MIR130A PBK MRPL45P2 FANCI MAPK11 CCDC28A
LOC284837 MIR769 LOC100132352 HPGDS AARS1 FAM78A FAH MIR3973 CYP2U1 DMTF1 CPS1 CDC42 GPHA2 MEPE GATB KLF14 MCM3AP-AS1 MYL6 PHLPP1 PGM3 NCOA3 ADCK5 PEA15 MILR1 MIR548B
MIR3622B COL4A3 MIR7-1 CYTOR CTXN2 H1-3 CREM MYL2 DSCR9 NDUFS8 KLHL27 AKAP19 METAP1 CD276 LRRC14B NSG1 ALOX12P2 LHFPL2 BDP1 ANKRD50 AGRN POMGNT1 PLGRKT LPCAT2 LRRC4B
GLA EAPP LCP2 ATXN7L2 PNKP NELFA FAN1 MYZAP PELI2 LINC02716 POF1B INTS9 DNAJC28 IFRD1 NR0B2 AP4S1 GNRH2 ENO2 LNX1 PHYHIP PLCB1 TSLIG3B IL1RAP MPC1 BLOC1S4
EMID1 ALKBH8 SLC71A3P CDON CTSF DVL2 MAN1A1 CYBB GFPT2 HOMER1 LRRC32 OLMALINC DDX59 GYG2P1 NRN1L KLK9 LOC100499484 CFAP141 ATP6AP1 LMBR1L CLCN2 POGLUT3 SHLD1 ARF4 KRT3
IKZF4 COL25A1 MAML3 MPPE1 ATP5F1B CLK4 CYBRD1 LIN9 DGKZ H1-7 EXTL3 ADGRB3 NDC1 NUBP1 BTBD9 MARVELD1 FUS CLEC3A CDKL5 NKX3-2 MBD4 DACH1 COL4A1 PLEKHA5 COL4A5
DCTPP1 PPAN-P2RY11 C12orf56 DNPEP AKAP6 FGB NUP37 CDK5RAP3 BMS1 H4C6 IFITM3 C12orf76 MSS51 NUP88 ANGPT2 FOXH1 PAFAH1B2 CLSTN1 MTNAP1 FBXW4 FXR2 HNRNPA1P10 ERCC2 GALNT14 FBXO11
KDELR3 MVB12A CD160 DAGLA ALKBH6 ABCA1 GPR62 IQCN GGPS1 CDC37L1 HMGN5 EYA3 IGSF22 EFCAB7 ISM1 FADD COMMD5 HPS6 KPNA1 CD2 MIR3170 PISRT1 CYP3A5 HLX ANKRD34A
CNOT7 MAP3K7CL CDC42BPB PPID ODF4 BRSK1 PGRMC1 ALG2 NDUFB2 CCDC38 ODF2L MRRF MPRIP FBXW7 CBY1 LOC100130238 ACBD3 MID1IP1 ATXN7L3 MIR3131 DNAAF8 GABRA3 PDS5B GNMT C2CD4D
IFT22 PCNX1 MIR3125 ARMCX5 HMSD BCL2L2-PABPN1 BHLHE40 EGFEM1P LPCAT3 PIGV LOC151484 NEUROG2 KRT28 MIR2277 MAGED2 CHRNA4 MSH5 DISP1 LOC91450 PLAGL2 DCP1A GPBAR1 LANCL1 CDC6 NKPD1
FAM13C FLJ22184 KBTBD2 MED12L MEX3D SLEAR MRPL55 EFR3A ABO CCDC66 CNKSR3 ISM2 ARHGEF26 PICSAR IMPA1 GDE1 DCP2 BCL2 HAGH KLRB1 C2CD3 PCBP1 CYB561A3 BLOC1S5-TXNDC5 PAIP2B
PAK4 IGSF9B ARV1 GRHL1 LINC02897 DHX35 AFF1 CSRNP1 FAM167B LINC02693 MIR124-3 BRME1 MTARC1 EIF4A1 EMC4 ARHGEF18 ATXN3 MT3 DHPS ENOPH1 IGFBP2 DYRK3 ENPP2 MBTPS2 NISCH
ATP6V0D1 ZNG1C ADGRE2 HMG20B CAPN10 ACOT13 KRTAP26-1 HRCT1 AKAP17A PLXNC1 OCRL EPSTI1 CCND3 MANBAL NPAS2 DIPK2A TEKTIP1 HIGD1A EIF4E MIR449A P3H1 CNP MAGED1 CARINH CKM
CDC16 PBRM1 LEPROT IFNLR1 NAXD DYNC1I1 PPP1R8 PNOC FOLR3 DNAJB8 GUSBP4 ASL CAB39L LENEP LRRK1 MRPS25 ANKRD34C CASP14 B3GNT4 H2AC16 BAG6 CBS GID8 CAP1 AFF3
CEP78 CIBAR1 NAV1 PDE5A LTBP3 NEXMIF DEFB1 ELL2 MIR142 HSPE1-MOB4 EFTUD2 PFKFB1 NAGS CRB2 MIR3688-1 KCNH3 ELMO2 CENPQ OSER1 ATG2B ANKRD13D GDF9 C11orf58 NR5A1 EEF1B2
NOL6 AUTS2 BDKRB1 NDUFB4 ENPP4 MIR3615 MYO6 MIR449C IFT57 ENTPD3-AS1 POLDIP3 MLYCD PDE10A DNAH1 CDKN2A-AS1 LOC148696 MIRLET7F1 DCLRE1C LOC100289561 A2ML1 LOC285627 NPC1 CALB2 CIRBP OPN5
CCDC15 NUDT16L1 COQ8A IRF8 C1QB PAIP1 CENPH PJVK ILF3 DEPTOR PLEKHF1 DRAXIN CSPG4 LGMN ANKRD49 NDUFAB1 KIFAP3 BCL11A AFF4 OR52A1 CEP170B POLDIP2 COPS7B N4BP2L2 FUBP3
PACSIN2 ARL5A GCOM1 CARHSP1 MIR4503 ENTREP3 KLHL28 KCNMB3 DNALI1 INF2 HRH2 CBLIF ATG4C CRIM1 ELMOD3 NFKBID DNAL1 PHLDA3 HSD17B6 INPP1 B4GALT2 ANKIB1 FKBP4 C19orf12 OVCA2
JPH4 FASTKD1 BET1 FLNB ADCK2 FARSB FAM43B MTX1 CNPPD1 NFKB2 ITGB3BP MIR199B C18orf63 AEN GUCY1B1 EIF4H IGF1 C11orf71 ALS2 HECTD1 B3GLCT CAMK2N1 PLXNB1 CCDC8 KRTAP10-5
FAM20C NOP58 PPP3CB ABHD10 KLHL6 CDH24 FAM89B LOXL4 CHMP2B AP2A2 KEAP1 POC1B MIR4468 ACSM5 DSCR4 LOC644656 EBP CPSF6 EIF2B1 NOL3 OAZ1 PABIR2 LOC648987 NOXA1 NPAS4
METAP1D COPB2 CLRN1 OSGIN2 DPY30 NOTCH2 CNKSR1 KCNMA1 AGGF1 DUSP19 MFSD12 ACAD9 MIR554 OTULINL PDIK1L LOC100129518 AGPAT4 LINC01547 DHRSX PIGY METTL13 ACADL FADS3 ALDH1L1 MRPL45
NEDD4L N4BP2 PHTF2 FXR1 MGC27382 MIR4754 PIEZO1 KHDC1L PCDHB10 CCR4 INPP5D CYREN BIRC7 ACSL6 H1-10-AS1 HKDC1 RUBCNL ACADM GTF2F1 MIR33B CEP164 HPCAL4 LRFN2 MAPK6 CFAP221
ITGA6 BLNK CLCA4 NOSTRIN CPSF3 PAK3 MIR3918 EXOSC1 PDCD6IP GPR157 FCGRT HNRNPLL CXCL8 MRTFA LRRC3 FOXP1 AGXT2 NPAS1 CCDC162P MYEOV PAXIP1 CERK DCAF4L2 DDIT3 AVIL
APLP1 MEIS3 NUP35 CDO1 GLRA2 JMJD7-PLA2G4B ELMOD2 CD28 CENPS-CORT MIMS1 SLF2 GALNS DDAH2 CD3D C1S ARL6 DLL3 CYP1A1 IGHMBP2 ORMDL1 KLK13 H2BC3 ARHGEF39 IL40 CTSB
MYBPH HMGCL NFIA MIR3202-2 LEF1 PIGC PM20D2 GATA2 FUCA2 GXYLT1 PHF11 DUSP1 FRMD3 KLRC4 KCNT2 MPP1 APOE CDC14A EIF5A ELMOD1 PNP MIR3614 FRMD6-AS1 CCDC183 LYSMD1
DET1 DLL1 KLHL12 IL21R MCEE GLB1L CCL17 PIR-FIGF H2BC18 NFATC4 ATG5 DNTTIP1 DIPK1B BMAL2 MAF1 CNTNAP5 CPXM1 ACCSL DLX6 ATAD2 MINK1 CRHR2 CDC42BPG ALOX5AP TOGARAM1
NOMO2 CTPS2 LOC100129046 DGKQ CWC15 ALKBH2 METTL15 PLEKHG5 CHEK1 MEA1 CCT6A3P APBB1IP CEP44 CHN2 PDE4D HAPLN1 APOC4 LOC644838 DCLK2 MT1X AMN PELO MKNK1 GPATCH3 FHIP2B
MSANTD4 FAM13A NSMAF INSM2 MIR4715 H2AC21 MIR4322 KLRA1P FAXDC2 NRCAM ARMC8 PKIB CTTNBP2 CTH NFE2L3 NANP MRPL44 PGR ADAMTSL1 CFAP107 PIF1 MROH7 CD8A PDCD11 ALG13
HPX MTFR2 ADGRD1 OR51B5 ANGPTL4 GALNT2 LOC440117 MT1DP GATA6 EMC9 DZIP3 CPT1A GINM1 CEP72 DBX1 CILK1 FITM2 RIOX2 FCHO2 PPP2R2D CCNB1 BTBD19 MYO18A CYP26A1 NCDN
GCNT2 PMVK CFL1P1 FAM8A1 HACD4 MIR4291 MYBL2 CLDN9 PITHD1 FLJ45079 HBG2 CEP85L FKBP3 DDB2 FMNL1 KBTBD6 MLEC DNAJC27-AS1 HAVCR2 EOGT DHRS4-AS1 GNG7 H2BC26 KLF1 GPR108
MFSD11 MAGEC1 FAAP20 MRPS14 HMGN3 ANKRD46 PLPPR4 ABHD4 DDB1 LSS HDAC1 LSM6 PLEKHA8P1 CLPB MIR4733 LEPROTL1 AKR1C1 EFEMP1 KLB DUSP2 TMEM250 H1-1 KLK11 MAB21L3 MYO1B
LINS1 ABCF3 PNRC2 CCDC61 DBT FAT4 KRCC1 ADAM17 HERPUD1 GORASP1 MTVR2 FOXC2 EXOSC4 LIN7A CALR MIR4714 NUTF2 HROB PLEKHG3 MIR135B CCDC9 GCC1 CT45A6 MIR4540 ANXA2R
GALNT9 HSPA4 HOXA5 POLR2L NFASC FAT1 HIVEP3 DNAJC2 PAPLN CELA2A MIR1204 TLNRD1 ASCL3 LOC157273 WDR97 ABCG4 CRYAA LOC100131289 PCDHA5 LLGL2 MGC2889 APOBEC4 FOXL1 LOC284865 DNAJB11
AP1S1 MAPDA CEBPZ PRXL2B NIP7 KPNA3 MBD2 KCTD6 HDAC3 PPME1 MS4A3 CETN3 LOC100130950 TIMM29 LOC100507194 LY6E NEDD8-MDP1 CENPE NDRG1 DYNLL1 CACNG3 MIR3130-1 ANKRD28 FHOD3 MAPK8IP1
PIAS4 APC NUDT19 HPS3 CLPSL1 CDK1 LRRC26 KDM1B PDZD7 GH2 CDC25B HS3ST2 FGF11 MCM7 ALG1L1P MIR3529 AFTPH CARD8-AS1 MACROH2A1 ITPRIPL2 MIR210HG NEU3 HIVEP2 ETFDH LGR4
FBN2 ACTR6 ENTPD8 MAD2L2 MS4A6A CNPY1 COQ10B DIP2A MZT2B POLR2H CHST2 DNAJC8 IMPDH1 HDAC9 DDX46 HADH FAM20A CCDC106 DBNDD2 NSFL1C CEP152 MIR612 A2M NFIX LMNB2
MGAT2 MIR4688 HASPIN GRPR HOATZ DNAH10 CCR5 ADAMTS2 MAPK13 DCUN1D4 IRAK3 EPB41L4A LINC00240 MIR3665 ESRP1 CERS4 ADM2 MIR330 DDIAS CCDC87 AREL1 MIR184 GNAQ CD59 ARSK
CAAP1 ABCD4 PMEL BCL7A CEP170 MYLIP KSR1 H1-6 MIR614 MIR1257 NKAIN2 CISH PLA2G1B MOGAT2 LOC100133286 MPP2 MTERF1 CCDC43 PGC FN3K LOC728730 EGLN2 CTSD KTN1-AS1 BAAT
MIR1245B LARGE1 PDLIM3 HEPACAM APPL2 APEX1 CXADR ENPP7 PPP1CC MEIS2 CCR8 NOC4L MOB1B LOC100506585 ITPRIP POFUT2 LCMT1 EPHA10 PODXL2 CPNE2 CAPN12 IRF6 CYB5R5 CDH17 COX7A2L
PACS2 MMAA MPHOSPH10 HNRNPA1 FGGY MIR935 AGBL2 ADORA1 ARHGEF15 CORO7-PAM16 DGKH LINC01588 LOXL1 HAS2 CHCHD10 CEP250 C11orf42 MAGOH HCFC2 DCP1B ART5 MARS2 MAG BPESC1 PEPD
AKAP10 B3GNT3 DNAAF6 DEK DOCK11 IL3RA CLPP DHX8 ARMC2 MIR497 OXGR1 FLOT2 OSMR KIRREL2 NUDT12 KRTAP12-1 FBXO5 AJUBA KCNS2 DIP2C ENO1 CRTC3 N4BP1 DNM1P46 ADI1
CLUH NAIF1 GNA15 HEATR5A GNG4 COLCA1 ING3 PICK1 GJA10 ERI2 CCDC22 EGF LY86 FAM24B PITPNC1 NME1-NME2 HELZ LXN LGI4 CAMP GPR82 LEMD3 NR3C1 ELF4 NOL7
CDV3 OAS3 NOG FTSJ1 BRWD3 HEXA-AS1 DOP1B MPDU1 MBD6 FIG4 CALR3 C6orf89 MOV10 NES ACTG1 BTK MPO MIR301B PLEKHJ1 GATM PNO1 GPR158 CTU2 ANGPTL5 OGDHL
LOC728084 ARFGAP2 PIGG ZNF473CR CDCA5 LRP12 CCDC174 ASXL1 HPS1 NUCB2 MYOF NMT1 MIR7-2 AURKAIP1 NDUFB3 EPHX2 AGK MIR3178 LOX MXD3 G6PC3 ARPC5L PKNOX2 LRGUK CSF2
CDC42EP4 HOXC9 GLRX5 EHMT1 MRNIP FGF8 CCDC148 CETN1 NEK3 DNAJB9 ABCA8 MIR3926-2 PDPK1 AFAP1L1 MIR1915 ANKRD20A5P MFAP2 OXLD1 DPYD GYPA COX6B2 ITIH3 AP3M1 PA2G4P4 CCL15
NRXN2 ARC IFI16 FOXL2NB NIBAN1 MPHOSPH8 AVPI1 NR1D1 CCZ1B LOC100126784 MTHFR EWSAT1 NMNAT3 RIGI GOLM2 PIP5K1A HOXC10 DUSP23 LOC90784 BFAR APOL2 LSMEM1 PPP3R1 KIAA1328 PDK1
MIR1249 MAP4K2 DBNL NTN1 MIR3158-2 CCDC25 CXCL17 HUNK KCTD5 NDUFAF3 CRIP3 ABCG2 MAB21L4 EIF6 NSD1 IFT27 MIR30E PHETA1 HEATR3 PIDD1 MAT2B OR4N2 PARP11 CATSPER1 LCE1F
ORC5 OTX1 CASP6 ASF1B BCAR3 MED13 NR3C2 PPA1 C3orf70 FBXL12 BRCC3 HMCN1 PLA1A LRP8 MND1 GGCX DNASE1L3 MRM2 GREM2 ERRFI1 GRIPAP1 ABCB10 FBXO17 LAP3 LSM14B
BMP4 PAFAH2 LOC646471 EID1 ADAM5 PEX26 MBOAT2 CARD9 NKX2-1 KAT8 CTXN3 HID1 CELF6 NKX1-2 MPST LRRC36 PLPP7 ATG9B FBXO33 B4GALT4 GPR183 HDAC11 DPY19L2P1 BMERB1 CAMSAP2
TENT4B H2AC6 LYNX1 CCND1 EMC10 CCDC85C MIR596 ATP1B1 FDPS MIR141 ANLN PGS1 AK9 ISL2 BCCIP ARRDC2 BMPR2 FGF14-IT1 PLIN4 FSIP1 G6PD FAM86FP NAGK ANKH PER1
LTA MICU2 F2R ACOD1 BBLN NRF1 EXOSC10 CCAR1 DAB2 LOC391322 PPP2CB CDH15 PPP1R1B GDF5 MTMR11 PCDHGB3 DLG4 CNEP1R1 DNAAF11 MAX HAUS4 GNG3 IFT74 LAX1 BNIP1
FBXO27 B4GALT5 PHIP HOXB7 HIRA ACER2 GPX2 MYDGF HNRNPD MS4A7 EIF4EBP2 DESI2 ERMARD CCL28 FAM241A GBP3 MFSD6 DHX38 C1orf21 NIPAL4 ICOS MIR1322 CHML MIR3158-1 HBS1L
ATP6V0B KCNK13 LOC100507250 MIR4505 CELSR2 FGF5 GAST NLRC4 CENPL MIR4712 KCTD2 FZD10 ETFRF1 LTC4S PFN1 IL13 NBR2 FGF20 CHST11 ACOT7 DAD1 BCL3 KRT73 CCNB1IP1 LRBA
CHP1 ARGFXP2 EFNB1 CELF4 DDX18 DNAJB2 LAPTM5 MIR3925 CRTC1 GALNT3 MMUT MIR4514 CDHR2 NECAP2 ADSL ADD3 HERC3 NOS1 FBXL14 ACP3 NPBWR1 MRPL12 BCAP29 ELOVL2 BPGM
MYH2 ATPSCKMT FLJ45513 FAM193B KCNK10 FAAH2 PACSIN1 BAX DHX40 CMC2 DSEL TENT5A DNAJB6 ID1 APOM FER PNMA8A CYP2S1 ESCO1 COG7 EMP3 LARP4 ATP1B2 LRP5 MIR4785
NDUFA11 LINC00574 BEX3 OARD1 CHKA GSTO1 C1QTNF9B LINC00221 DCTN1 CETN2 ATF6 NFYA RRM2 P2RX7 EVL DCAF7 ING2 KCNC4 H2BC12 DDIT4L DLGAP4 NR6A1 GARIN5A LOC400958 COPS8
ADAM10 ABCA15P KLHL13 CEP95 ALDH1A1 ADH4 FGF21 CHTOP MAPRE3 DGCR5 MIR4440 P2RX4 ABCG5 DDX11L2 B3GNT7 CDHR1 BICDL1 FBXL9P MIR2392 PABPC1 LBH NCAPG2 MIR24-2 OR13J1 LOC100270746
C1orf115 LDHD FAF1 ITSN2 LINC00114 NNT NUDT3 OSTM1 MPZL1 MAD1L1 LMBR1 PI4K2A LMTK3 POLG MIR3653 CFAP276 DTNBP1 ARAP2 GBP5 CLDN7 CHGA HP1BP3 MIR17 LOC100130298 GALNT5
ACTR8 PKHD1L1 GLB1L2 PASK NIPAL3 METTL25 GKAP1 FBXO32 MRPL35 MMS19 LAMTOR5 NUP214 CDKN2A DAPK1 DNAJC12 LOC150776 FOXN4 FBXO25 TMEM277P FARP2 NRP1 LRRC73 MIR1292 ALG10 CC2D1B
LOC643802 PABPN1 MSRB2 BAZ2A DUSP29 BCAS4 PEG3 GLMN SAMTOR DIAPH1 LGR6 ITPRIPL1 FTLP10 HNMT CSRP3 AGL GRSF1 ABRA MIR4434 DCTN5 COPS3 BCAN DNAI1 CILP GON7
MAFB LOC256880 EVC CRMP1 CFAP96 MDFIC MTCH1 IL2RA GABBR2 NMNAT2 MRPL53 IFT80 PLLP GPAT4 SACK1E PCYOX1 DAP3 ARFIP2 CIAO2A LGALS1 PLCD3 PHF1 CEP15 MFSD2A KDM5B
KAT6A RMP64 CBR3 FANCG COPZ2 MX1 MAMLD1 MSMO1 ITIH4 MIR1238 PIK3R3 GTF3C2 NF2 PHF6 LDHB LOC440600 E4F1 MORN1 CSTA MIR4663 ENGASE LOC339807 KYAT3 CYP46A1 KCNG1
LRRC15 GTF2E1 ZFTA KCNJ18 NEK5 AASS DENND1B B2M GSR OR7G1 MIR4472-2 TMEM268 DOCK4 FKBP11 MEX3C GSN MTMR1 MIR200A GPRIN2 NEK1 HOTAIR PAPSS1 MYPN MAPK1 COX8A
MIR4515 METTL16 SIRAL2 LRRC10B EXOC3L1 NALF2 LINC02913 CLDN4 NCR3LG1 CR1L EGR1 HIGD2A CCDC191 KIF3B ADORA3 MAP7 BMPR1A ERI3 MIR626 ETV5 JDP2 MED18 CHKB APOOL CALHM2
MIR3917 CLEC9A ASAP3 CT55 DNAJC5B PADI3 CSNK1A1 ENTPD5 CSNK1A1P1 KIF1B NIFK COL14A1 CLSPN CDK2AP2 NEIL2 HARBI1 LINC00309 KLF16 ANP32E LRRK2 CRYBB1 NAAA CCNG2 NME7 PANX1
CWF19L1 HTT-AS DRC8 NPNT LONP2 BCL6B CHORDC1 ANKRA2 IZUMO4 FLVCR1-DT AP5Z1 OR6K2 IDH3A ITM2A MICU1 MRPS17 MIR762 MIR4488 CLTB DSCC1 IQCK LOC441204 CMTM4 CD84 MIR30A
EIF2S1 MIR718 PARP9 CPSF1 AP2B1 NYAP2 RFLNB MAPRE2 MED19 DHX16 CDCP2 MIR4470 ARX MSL3B MAP3K14 BTN3A1 ARL4C GRB10 ALLC BCAS1 DPF1 LOC100294362 HDAC2 CHGB MRPL58
KPNA7 UTP4 MRPL36 PPP1R12C PRORP DCAKD PIK3R5 CCAR2 EFHD1 HNRNPH1 MOAP1 KRTAP10-4 FAM227B AHR MAGEA12 MIR4482 COPA LOC153684 CHM LINC00515 GSDME AIF1 ARHGAP45 CSK FNIP2
LMNB1 ATP7B MS4A1 NPB CNRIP1 FTSJ3 ASB1 LOC100130987 CXXC1 C10orf95 TMEM131L CDHR3 MAP3K12 ENPP3 PDF MAST4 EAF2 INKA1 BEX2 CCDC18 ABITRAM ANKHD1-EIF4EBP3 PARD6A PODNL1 CCDC170
CYTH4 CBLN1 ECD NDUFAF2 MIR4453HG PALMD FAM218A DNAJC21 PKMYT1 LOC729911 GPAT3 CORO2A KCNJ8 MC3R LOC100129034 ANO8 PPP4R1 CCDC77 KIF2A C1orf159 CCDC14 ADCY5 FDFT1 PDCD2 DLG2
ADO KLHL36 PDAP1 EVX2 DDRGK1 IVD PALS1 LINC00324 HCN2 GOLGA4 MED22 FADS1 KRTAP3-1 MC1R C8orf74 ITGA4 GUF1 GGA2 H3C3 HRAS F2RL1 DROSHA ABCB8 LCN15 NOXO1
EHD1 ANKLE1 HIKESHI ARL5C OAZ2 MIR1180 COMMD6 COQ9 MRPL37 HSD17B14 ARL5B LOC653160 KAAG1 PDS5A BRD8 HAX1 DYNLL2 NOL4L CKAP2 MIR20A MYO3B MYO15A GPR39 LRRD1 MED27
MASTL LOC644145 AKT1 CEP126 MIR19A CAPZB POU4F3 PNPT1 DOCK10 POPDC3 GNAS PPARA ACOT2 ERCC6L2 PPBPP2 PABPC1L MAPK7 DHRS2 JCAD PODXL CCR3 CYP4F2 MIR4687 LOC338963 NRDE2
FRMD5 IPCEF1 PFDN2 PGBD2 NT5C3B F10 COG8 H3C4 LOC100287792 ACP5 CREB3 PLCH2 FOXN2 CDK5 MIR3646 DUSP3 LIMK1 MARCHF6 PIMREG HTR7P1 FCRL6 NDFIP2 GTF2H5 MIR1234 ARF1
NCBP2 PIR CXorf65 POLE3 POLR3E ABCC3 BZW2 CRLF2 DHX9 PPIB ENO4 MIR429 LOC728392 EPOR CERKL AZGP1 DNAJC22 NLRP3 OGFOD1 CHAC2 CPNE9 BNIP3L CYSLTR1 LY6E-DT FRZB
C21orf91-OT1 ABHD17B HBBP1 LAMB1 KCNE1 A1BG-AS1 MIR4526 EME2 ADAT1 LOC143666 IRGC OPRL1 CSTF2T CD101 HYOU1 MED28 LRRC25 FERRY3 MUC12 LAS1L ATRX G0S2 CHAF1A CCDC81 CDR2
ACTR1B CP ATP6V1D CSTB CTTN CEP76 MIB1 FEM1B MPG ELFN2 MFGE8 EGR3 NCK1 USF3 CGGBP1 ALOX15B CAMKV PPP1R36 PGM2 PAQR9 NR2F6 NLRP2 ADIPOR2 KLF8 BABAM2
C1D CLEC16A DCUN1D1 LINC00163 CERS5 ALX4 FEZ1 MIR4658 BATF2 LOC100287036 CCDC198 MIR449B ANKRD22 GGNBP1 MGC16142 NAV2-AS4 FHIT MTCP1 BLVRB GLYATL1 BIN2 DOCK8 CMTR1 GUCY1B2 OGFOD2
CAPN2 PDE4A PKP4 NUFIP2 MRPL17 LOC284009 HDLBP ASB9 EFL1 MTMR6 GSTCD GPIHBP1 LINC00336 LOC339593 HBA1 FLII AURKC APBA3 LTAP1 LAMB4 ARL11 CFAP92 MIR1307 LSG1 KRR1
KCNN1 NUDCD3 LSM14A COQ2 ESRRA EXPH5 MSANTD2 AP1B1 CCDC159 CELSR3 GP6 NDUFB11 PAXBP1-AS1 AARS2 NENF IVNS1ABP MARCKSL1 ITSN1 CLDN12 DHX58 GNPNAT1 CAB39 ASAP1 PELI3 ERH
ELOVL6 PGLYRP1 PARP14 EML2 LMNA LMAN2L PART1 CENPP CMAHP PAXBP1 MIR3150B OASL MATN4 HAR1B HMGCS2 MIER2 ITGA1 LOC100288181 AGPAT3 MIR1265 CST6 MIR3175 ANKRD20A4P CRABP2 MRPL34
BEST1 MIX23 FAM120AOS DUS3L DNM3 HES5 LHPP GPATCH1 ADAM29 FGL1 EPOP APOH IRF3 EPN2 NINJ1 LINC00494 HEXIM2 OPRD1 FGF2 BACH1 COQ8B DEF8 LIG3 GTF2H2C GTF2IRD2B
NDE1 PGM2L1 FBLN7 CLEC12A NKD2 IMPA2 FAM131B MIR223 PELI1 ARL16 MIR1229 C19orf44 IL19 DAAM1 AP5B1 ARHGEF19 CBX2 MGA CR2 ANKLE2 AURKB MIR4646 MIR568 PLCB2 CSKMT
MIR3687-1 C19orf47 HSD3B7 NUP62CL GRIN2A EPC2 ERG28 COL13A1 COX6C MIR1908 KLC2 PGAP2 GBGT1 KCTD17 EGFLAM GNRHR2 INTS11 MEIS1 LSM7 CASP7 PPP1R9B LINGO3 PLXND1 DDX60 ITPKC
NCR2 GPD1 MIR335 VMA22 PDGFC MIR4690 NPM1 PBDC1 CCT4 CNTN5 GPCPD1 CCNT2 DOLK CST7 GYG2 KLHL41 NOLC1 MARCHF9 APOBEC3B CBLN3 MIF4GD ABCA3 MELK MIR4420 ARHGAP27
BOLA3-DT NT5C BTC ANKRD13B DCBLD1 NRON H2AC8 ANXA6 ITGA9 MOCS1 CLNS1A CCR10 PNPLA3 MIR124-2 MIR345 ARHGEF40 CHADL INPP5K ABTB1 HEXD MIR4795 NAT14 PACSIN3 MIR548J CA12
APCS FZD9 CST3 MYO18B NMT2 B9D2 LOC728752 MIR191 DOHH GABPB1 BASP1-AS1 MRPS15 FBXL3 PMFBP1 NIBAN3 LIMS1 MRPL39 DHRS4L1 BHMT2 KLC3 LINC00092 PGBDF LYSMD4 KHSRP CELF1
LMBRD2 CDA CKAP5 DSTYK PPAT MINDY3 MDGA1 DCTN3 C8orf44-SGK3 OFD1 POLR1G C10orf67 LRIG3 CRKL DUSP7 ARRDC1 DOCK9 BBS1 INSIG1 GPRASP3 EIF3J CLDN11 DIS3 LRRFIP2 HMGN4
ADRM1 PLIN2 DRG1 ABCA7 POGLUT2 NUDT22 COLEC11 HGFAC DNAJB12 IRAK1 EXOSC9 PPP2CA GID4 CISD1 H3C1 DERL2 AVEN CCL20 CD55 TMT1A EIF2D P2RX1 KLK10 MIR4521 ME3
ACAD11 ALDH9A1 HNRNPR CLASP2 CCDC62 HEPH ALDH1B1 EXOSC6 METRNL ASB9P1 CHURC1-FNTB APOC1 DHRS11 MIR100HG CDKN2AIP ACP2 PLEKHH2 CUTA PEAK1 POC1A PPM1N CYB561D1 NBR1 DPYSL4 HCLS1
CYB5R2 CGNL1 GUCY1A2 PLGLA COQ7 DYNLT1 CCDC127 AKAP8L MYLK OSGEPL1 PIGR ACAD8 NEO1 CHMP3 PDCD2L MIR9-3 CCDC102A NOX1 F3 PRXL2A KDF1 PRDM10-DT LSM4 GALC LRRC59
LOC100128398 PEX11A H6PD FAM171B GPR55 ANK1 DRC3 EIF1AY HLA-DMB EPS8L3 ECM1 H2AC18 FOXL2 MTTP CGRRF1 C1orf74 EIF3I BAZ2B CDH22 AGBL4 CDC7 AQR KLK1 GNAI3 MIR21
CSDC2 DERL3 CENPM L3MBTL4 METTL6 MIR376A2 AK8 LRRC46 CBX5 PHGDH LINC00239 OTOS OPA3 CENPA P3H2 DCUN1D3 NDOR1 ALDH3B1 GATD1 MALAT1 DIPK1A PLBD2 EXOC6B MTAP FOXRED1
H4C2 HAUS5 GOLGB1 AMMECR1L MIR4751 LOC283710 GPR37L1 HEMK1 CAP2 PARVA ARTN KDM4B POC5 B3GALT4 NRARP MIR580 MST1 CDCA2 CCDC28B NLRP1 PLA2G2E CYFIP1 DDI2 RHEX EEF2
OGT AGAP11 NUDT6 LACC1 ATP6V1F LMO3 C16orf46 HTR2A FGR BTN1A1 KLHL17 ADNP GLRX3 IGF1R RTRAF NYNRIN ACY1 HOXB6 BCOR HUS1 MTRR EEF1AKMT2 HRH3 CEP112 LGALS12
NRG2 CENATAC GCAT MCM3 HIP1 LOC100128593 DHFR ALG3 DNAJC5 LMO1 NMNAT1 LOC154761 HAGHL CRYBA4 GNAZ B3GAT2 GSK3A FAAP100 HAT1 COA8 EPB41L4A-AS1 LSM10 CCDC57 CPLX1 PLOD3
GRAMD1C METTL17 CPA6 MIR215 FBLN5 KIDINS220 PPIL1 MON1B PAK6 DRD2 BLM C8A MIR30B CYP39A1 AGAP1 CORO1A CCNI H2BP2 BICDL2 ABHD11 CDK2 DEPP1 DCAF4 MATR3 AP3M2
KLF2 FBXO46 NOSIP PEG10 LCORL EXOG CA8 NEURL1 OAT DELE1 MIR618 NCBP1 C16orf54 CFAP61 EPHA4 NTS KRABD4 VEGFD MICAL2 PLEKHH1 LIM2 CDKN1A ABRAXAS1 HSD11B1 ARHGAP20
CYTH1 KLHL32 NFKBIA CD6 ATP11B MAP7D2 CST11 LRATD1 LPIN3 SLX9 IL7R METTL26 MGMT LITAF CSTF3 EMILIN3 IQCC BSCL2 SAXO4 DDX17 AGT HS1BP3 TENT5C NCS1 HELLS
MIR4706 EMSY DENND2D LDLR JADE1 MGAT3 PIANP NUP43 LOC100270804 MIR563 LINC00426 APLP2 CRAMP1 CPT1C OSBPL3 CEACAM1 FLJ37035 CA10 TAMALIN DNAJC18 HERC5 DIRAS1 PDZD9 GPBP1 DYNC1LI2
DTX4 ENO3 FAM133B GRPEL2 MIR650 NMUR1 ATP5MJ MIR937 DCLRE1A AMDHD1 LOC100130880 CFAP418 JAZF1-AS1 ATP6V0A2 OTULIN PPARGC1B KIF13B ORMDL3 CBLL1 IPO4 PPARG PIP5K1C CHD4 MRPL38 CARTPT
LLGL1 HYCC1 PHYKPL C18orf54 HGS CAMK1D KCNE5 ALB ARHGAP10 MBD3 PIK3CB HSD17B10 LOC100130700 ADAMTSL4 IRF1 LAYN MIR3655 MIR3191 ATP5PO ABRAXAS2 OAS1 COX10 ONECUT2 MAPK8 MAGI2-AS3
GPX7 GPR162 COX7B GK5 CDIPT COPG2 COX18 KRTAP2-1 OSBPL10 DDR1 CREBL2 FHIP1B CHRDL1 COX16 DNAJC25-GNG10 HOMER3 IAH1 NTRK1 MACIR LRRC58 OR2AE1 MRGPRX3 ESM1 MAP4K3 POLRMT
HSPA1B BBS4 BMP8B PAM16 MIR4317 CPZ ANPEP ABCE1 HGSNAT MOCS2 SLC75A1 B4GALNT2 OLFML3 DDX3X GPC2 CLIP1 BAG5 C1orf50 ARID3C CCT6B PCP4L1 IPO9 PDZD8 GLTP CDC23

Set: RCOR1
REST corepressor 1. This gene encodes a protein that is well-conserved, downregulated at birth, and with a specific role in determining neural cell differentiation. The encoded protein binds to the C-terminal domain of REST (repressor element-1 silencing transcription factor). [provided by RefSeq, Aug 2011] (NCBI Entrez Gene Database, 23186)
Link: http://www.ncbi.nlm.nih.gov/gene/23186
